Organism: Homo sapiens
Source: Enrichr library Virus-Host PPI P-HIPSTer 2020
Set type: human proteins that interact, or are predicted to interact, with a virus or viral protein
Resource: http://phipster.org/

Genes (37):
- SUMO2 (small ubiquitin like modifier 2)
- EZR (ezrin)
- CSNK2A1 (casein kinase 2 alpha 1)
- YWHAG (tyrosine 3-monooxygenase/tryptophan 5-monooxygenase activation protein gamma)
- HSPA5 (heat shock protein family A (Hsp70) member 5)
- UBD (ubiquitin like modifier D)
- YWHAQ (tyrosine 3-monooxygenase/tryptophan 5-monooxygenase activation protein theta)
- CDK2 (cyclin dependent kinase 2)
- SRC (SRC proto-oncogene, non-receptor tyrosine kinase)
- RB1 (RB transcriptional corepressor 1)
- GRB2 (growth factor receptor bound protein 2)
- ATM (ATM serine/threonine kinase)
- APP (amyloid beta precursor protein)
- CTNNB1 (catenin beta 1)
- UBC (ubiquitin C)
- YWHAE (tyrosine 3-monooxygenase/tryptophan 5-monooxygenase activation protein epsilon)
- YWHAH (tyrosine 3-monooxygenase/tryptophan 5-monooxygenase activation protein eta)
- YWHAZ (tyrosine 3-monooxygenase/tryptophan 5-monooxygenase activation protein zeta)
- RBL1 (RB transcriptional corepressor like 1)
- FN1 (fibronectin 1)
- PFAS (phosphoribosylformylglycinamidine synthase)
- SQSTM1 (sequestosome 1)
- EGFR (epidermal growth factor receptor)
- YWHAB (tyrosine 3-monooxygenase/tryptophan 5-monooxygenase activation protein beta)
- TARS1 (threonyl-tRNA synthetase 1)
- RAD23B (RAD23 nucleotide excision repair protein B)
- NPM1 (nucleophosmin 1)
- STAT3 (signal transducer and activator of transcription 3)
- RBL2 (RB transcriptional corepressor like 2)
- LILRB1 (leukocyte immunoglobulin like receptor B1)
- ELAVL1 (ELAV like RNA binding protein 1)
- SFN (stratifin)
- TRIM28 (tripartite motif containing 28)
- MSN (moesin)
- SUMO1 (small ubiquitin like modifier 1)
- STAT1 (signal transducer and activator of transcription 1)
- ARHGEF4 (Rho guanine nucleotide exchange factor 4)

Gene set: Human stool-associated circular virus NG13 replication-association protein (gene: rep)
